Solenopsis pusillignis: curated Gene Ontology annotations
Source: UniProt-GOA
Evidence codes: ISS sequence or structural similarity

extracellular region (cellular component, GO:0005576)
- Gp-9 (Pheromone-binding protein Gp-9): located in, ISS

social behavior (biological process, GO:0035176)
- Gp-9: involved in, ISS
